Organism: Rattus norvegicus
Source: Rat Genome Database disease ontology annotations
Evidence codes: ISO sequence orthology

Genes annotated directly (1):
- Kif3b (kinesin family member 3B): ISO from OMIM; ISO from ClinVar PMID:25741868

Disease: retinitis pigmentosa 89
A retinitis pigmentosa characterized by onset of retinitis pigmentosa in the first decade of life and additional features of ciliopathy that has material basis in heterozygous mutation in the KIF3B gene on chromosome 20q11.21.
Identifier: DOID:0112146
Synonyms: RP89
Parent terms: is a autosomal dominant disease; is a retinitis pigmentosa
